GO term: spindle assembly involved in female meiosis I
Species: Sus scrofa
Database: Gene Ontology annotations
Description: The aggregation, arrangement and bonding together of a set of components to form the spindle during meiosis I of a meiotic cell cycle in females. An example of this is found in Drosophila melanogaster.
Identifier: GO:0007057
Parent terms: is a spindle assembly involved in female meiosis; part of female meiosis I
Aspect: biological process
Evidence codes: IEA electronic annotation

Genes annotated directly (1):
- NDC80 (NDC80 kinetochore complex component): involved in, IEA
